Module: TBA (M90)
Species: Homo sapiens
Database: Blood transcription modules (Li and others, 2014)

Genes (12):
RNF186, NR1I2, SLC3A1, MYO1A, PPP1R14D, DDC, SLC39A5, CRABP2, HNF4G, GIPC2, CDX1, HMGCS2
